Organism: Candida parapsilosis CDC317
Source: Gene Ontology annotations
Aspect: cellular component
Evidence codes: IEA electronic annotation

Genes annotated directly: located in, IEA (9):
- CAS4 (Cas4p)
- CDC24 (Rho family guanine nucleotide exchange factor)
- CDC42 (Rho family GTPase)
- FKS1
- GLC7 (type 1 serine/threonine-protein phosphatase catalytic subunit)
- MYO2 (myosin 2)
- RHO1 (Rho family GTPase)
- SEC6 (SNARE-binding exocyst subunit)
- SEC8 (exocyst subunit)

GO term: cell cortex of growing cell tip
Any cell cortex that is part of a growing cell tip.
Identifier: GO:1902716
Synonyms: cell cortex of growing cell end
Parent terms: is a cell cortex of cell tip; part of growing cell tip
